BRAIN ABNORMALITIES, NEURODEGENERATION, AND DYSOSTEOSCLEROSIS
Rattus norvegicus, Rat Genome Database disease ontology annotations

An autosomal recessive disorder characterized by brain abnormalities, progressive neurologic deterioration, and sclerotic bone dysplasia similar to dysosteosclerosis (DOS). Neurologic features include loss of previous motor and language skills, cognitive impairment, spasticity, and focal seizures. Brain imaging shows periventricular white matter abnormalities and calcifications, large cisterna magna or Dandy-Walker malformation, and sometimes agenesis of the corpus callosum.

Identifier: DOID:9005822
Synonyms: BANDDOS
Parent terms: is a neurodegenerative disease; is a Nervous System Malformations; is a Dysosteosclerosis
Evidence codes: ISO sequence orthology

Genes annotated directly (1):
- Csf1r (colony stimulating factor 1 receptor): ISO from OMIM; ISO from ClinVar PMID:22503135
